# role of mitochondria in apoptotic signaling

Organism: Homo sapiens
Source: Harmonizome dataset Biocarta Pathways
Set type: pathway
Association: protein-pathway associations from curated pathways
Measurement: association by literature curation

Genes (13):
- BIK (BCL2 interacting killer)
- CYCS (cytochrome c, somatic)
- BID (BH3 interacting domain death agonist)
- BCL2 (BCL2 apoptosis regulator)
- BIRC2 (baculoviral IAP repeat containing 2)
- BAK1 (BCL2 antagonist/killer 1)
- BIRC3 (baculoviral IAP repeat containing 3)
- BCL2L1 (BCL2 like 1)
- APAF1 (apoptotic peptidase activating factor 1)
- CASP9 (caspase 9)
- AIFM1 (apoptosis inducing factor mitochondria associated 1)
- DIABLO (diablo IAP-binding mitochondrial protein)
- BAX (BCL2 associated X, apoptosis regulator)

Link: http://cgap.nci.nih.gov/Pathways/BioCarta/h_mitochondriaPathway
